Organism: Caenorhabditis elegans
Source: WormEnrichr library Coexpression Predicted GO Biological Process 2018
Set type: genes predicted for the term from their co-expression with genes already linked to it

Genes (200):
exc-7, hif-1, unc-103, unc-51, kin-2, clip-1, madf-9, dgk-1, gsa-1, ida-1, unc-2, kin-36, sad-1, cdk-14, C24A8.6, unc-7, sbt-1, frm-3, lin-14, acy-2, unc-53, pde-1, cmk-1, dyn-1, gcy-28,
pde-6, dep-1, exc-5, dyc-1, tub-2, unc-49, feh-1, par-1, rab-3, unc-68, unc-41, klu-1, ser-3, sma-9, nca-2, unc-77, sem-4, unc-31, kcc-2, grk-2, gpcp-1, unc-9, pkc-1, glr-5, nhr-6,
lin-59, daf-4, ace-2, tbc-17, tom-1, kin-1, npr-28, unc-44, hlh-30, plx-1, plx-2, egl-4, syd-1, lin-2, gbb-1, rimb-1, dlk-1, bug-1, camt-1, egl-21, pdfr-1, acy-3, mec-1, trp-1, K09E9.4,
unc-14, zfh-2, F21D12.3, lron-14, unc-13, mgl-2, zfp-1, cpna-5, abts-3, gar-1, ckk-1, madd-4, eat-6, tbc-16, gcy-22, ccb-1, glc-3, cab-1, aex-3, cha-1, unc-104, ncx-4, mrp-1, daf-7, snt-4,
svh-5, gpa-3, gpa-7, tax-6, scd-2, che-3, nlp-14, gbb-2, slo-1, rbf-1, gpb-1, twk-39, slo-2, marc-5, pde-4, unc-33, gar-2, mca-3, lad-2, tyra-3, zoo-1, pde-3, cdka-1, egl-19, unc-26,
aat-5, dop-5, nkb-1, tbc-8, acy-1, ubc-17, lgc-39, ceh-18, ckr-2, lgc-56, tag-180, gnrr-4, cst-2, unc-80, unc-10, ptl-1, unc-43, mec-18, egl-8, daf-37, vab-10, frm-1, dop-2, unc-79, unc-11,
olrn-1, saeg-1, let-756, ist-1, che-12, F10E7.9, B0198.3, tpa-1, hda-4, syg-1, nep-2, mef-2, unc-58, mgl-3, gap-1, jac-1, pac-1, lgc-50, nlg-1, zag-1, jph-1, unc-18, egl-2, unc-16, ptp-3,
unc-73, unc-36, tmc-1, daf-5, cca-1, shn-1, eat-4, lin-18, ncr-1, trp-2, kin-29, cccp-1, M03C11.1, jnk-1, unc-64, trk-1, cfi-1, unc-70, mapk-15, rbc-1, egl-10, plc-1, amt-3, rpm-1, qui-1

Gene list: regulation of transcription factor import into nucleus (GO:0042990)
